Organism: Homo sapiens
Source: Harmonizome dataset GeneRIF Biological Term Annotations
Set type: biological term
Association: gene-biological term associations from literature-supported statements describing functions of genes
Measurement: association by literature curation

Genes (30):
ADM, ALB, CD40LG, CKM, CPB2, CRP, CST3, F13A1, F2, F3, F5, F8, FABP3, GP1BA, IL6, LCN2, LPA, MIR134, MTHFR, NPPA, NPPB, P2RY12, PLAT, SERPINB2, SERPINF2,
SFTPD, TNNC1, TNNI3, TNNT1, TNNT2

Gene list: embolism
